T cell, Bone
Homo sapiens, CellMarker 2.0

Cell Ontology: CL:0000084
Papers: Epigenomics and Single-cell Sequencing Define a Developmental Hierarchy in Langerhans Cell Histiocytosis. Cancer discovery 2019 (PMID 31345789)
Tissue: Bone
Condition: normal

Marker genes (1):
- CD3D (CD3 delta subunit of T-cell receptor complex): experiment (PMID 31345789)
